Gene set: pericardium cancer
Species: Homo sapiens
Database: Harmonizome dataset DISEASES Text-mining Gene-Disease Association Evidence Scores
Set type: disease
Association: gene-disease associations from automated text-mining of biomedical literature
Measurement: association by text-mining

Genes (16):
ERF, CALB2, PTGER4, F8, CD99, SMUG1, FBXL20, HBA1, KRT19, HBA2, THBD, TNNI3, KRT7, MB, ENO2, MPO
